# AT5G63260 (part 3 of 4)

Organism: Arabidopsis thaliana
Source: AGRIS AtRegNet

DAP-seq targets, PMID 27203113, continued:
AT2G19400, AT4G21903, AT4G15390, AT3G08947, XTH11, AT5G01720, AT3G12020, UKL3, AT5G28630, UGT75B1, AT2G03490, AT2G26455, AT4G06529, AT4G11200, AT1G07210, AT1G76965, ATL15, AT5G24879, SWI1, CBL10, U2A', FLA14, AT3G16650, XLG2, AT2G23142,
AT5G15520, AAE16, AT4G06538, VPS41, TEM1, ZAT6, BPC3, AT4G24780, GT18, AT5G25230, AT3G62010, VEL1, TRZ4, AT2G15020, AT3G03560, CPK25, EMF1, KINESIN-13A, AT3G17920, ATS3, AT1G61910, ROPGAP3, AT1G51870, AT5G17390, AT3G30235,
BCAT4, AT5G51780, AT1G73620, SRF1, ROPGEF3, AT3G25597, LRL1, MLP328, AT1G06148, AT3G24020, AT2G19120, AT3G44800, AT3G30300, AT4G32020, AT1G71695, AT2G34280, AT1G18530, AT3G61898, FMO GS-OX4, BEH1, ASL9, ADC2, AT1G02305, AT2G29790, HMGB1,
AT5G13760, AT3G30600, AT2G16960, AT1G77580, emb2734, AT2G19340, ATOEP16-2, TLP-3, AT2G14500, AT4G04200, AT2G23330, UGT73B2, XTH30, AT3G29774, AT1G15320, ARFB1C, AT5G12190, AT1G43997, AT1G07170, AT3G23040, AT5G55565, AT5G08010, MIR172a, TOPP4, NAT7,
CKX6, AT2G29010, CAB2, ERF38, AT3G21340, AT2G14220, AT5G53780, LOG2, AT1G55360, VPS35C, AT2G31080, AT3G53820, LTI30, AMT1;3, AT5G07790, DTA4, AT1G08890, AT2G21310, AT2G06985, AT3G62336, AT2G34810, AT1G17230, AT4G11300, AT2G44090, NAC011,
AT5G53960, AT2G10960, AT3G22580, AT3G14120, WRKY51, UBA1A, AT4G01865, AT5G66580, PHB3, SEC, EMB2107, AT1G52320, NET1C, AT1G49440, ATHXK4, LCR13, AT1G21990, AT4G00305, AT1G35350, AT1G51355, AT2G04045, 5PTase14, AT5G25265, AT4G30250, SCL28,
AT2G44530, AT1G53163, AT1G78520, AT2G04220, AT1G57670, AT4G06640, AT2G21190, MES11, MAP70-1, OPT3, AT5G47510, AT2G41550, AT1G67780, SRFR1, RFNR1, AT1G33230, AT1G21150, GA2OX4, AT3G01710, EDA2, AT1G54890, AT2G04750, AT4G35733, CBR, SMC6A,
AT2G16592, AT1G54750, LCR23, VIP5, AT3G25014, AT5G38340, cwINV6, UBC33, HEME2, AT4G06565, AT3G03700, AT5G55896, NAC052, AT5G65440, SOS2, BGAL14, APT4, AT1G16510, AT5G28535, ABI1, AT4G06619, ATTPS6, emb1345, AT4G12915, PHOT2,
AT5G45720, NF-YB13, COPT6, NAC2, AT4G02655, AT5G35180, AT1G73875, AGD5, CYP89A5, EXO70H7, AT1G26950, AT4G08022, MEE21, ATMPK13, ATN, WIP1, AT2G47560, AT5G01140, PPC3, AT5G65180, AGL36, AT5G59945, PHS1, PYL10, AT2G29020,
AT1G80030, AT5G66370, ZFP8, FLA2, GPAT5, bHLH093, SPL7, AT2G47570, CML38, AT4G23215, LPP4, AT4G15660, AT5G62910, AT1G10800, AT3G23860, AT5G45220, PK1B, AT4G01895, AT1G64510, RFL1, ERF15, AT3G53890, PUP19, ALDH10A8, MIR164b,
AT2G14206, GDI1, CDT1B, VAMP727, AT2G43871, AT5G03620, AT2G31345, AT3G30690, AT5G51190, KEA2, AT5G15870, AT1G51910, AT2G07521, AT3G19200, AT1G66650, AT5G28237, AT5G08075, AT3G43150, AT3G55860, AT5G37520, AT5G01170, AT3G07950, AT2G30020, AT5G43000, KNAT6,
AT1G34230, AGP9, MLO7, AT1G68585, APRL6, AT5G26848, PFK6, ABCD1, SNM1, AT4G17915, PARC6, SRX, AT3G54780, GLR2.1, AT3G57640, AT5G29075, AT1G47765, AT3G23600, EMB3142, AT1G03580, VAP27-1, AT1G66360, TBL11, AT1G21738, MIR396b,
AT5G42560, AT4G19200, SCRL23, AT5G23170, EXT12, AT3G05152, HDG10, DRNL, FBA2, P5CS2, AT5G32569, AT2G10980, AT5G27950, DPL1, AT1G21020, AT2G03110, AT3G57210, AT3G17080, TAS3, AT5G52430, AT5G66330, AT2G18480, RIC10, PPC4, AT3G25610,
MEE8, AT5G29033, AT5G38275, SPI, AT3G53550, AT4G37608, AT4G40080, NTT, CPK13, EPF2, AT3G25290, AT4G27340, GSTU5, AAE3, SWEET1, AT3G55350, AT1G62301, NAF1, TET8, OXS2, AT1G06930, AT2G05420, LSM3A, TPPG, AT5G39473,
AT1G65850, AT5G23890, WRKY7, IAA13, IQD18, APR1, AT3G46770, ATL5, MPC, AT3G04550, AIL6, AT3G16175, AT1G07070, AT4G07795, AT1G60230, AT2G13900, ILL6, AT3G12545, AT2G12330, PUP5, MAD2, AT4G16140, AT1G14686, LINC3, AT4G21700,
AT5G26280, AT5G65590, AT1G23070, AT1G02040, AT1G36030, AT3G29830, TPPJ, AT2G12410, U2.3, AT5G59790, AT4G15715, AT2G14840, AT1G04171, AT1G34300, TAA1, SIG2, NLP7, AT1G48745, AT4G06658, UGT85A5, AT5G62290, AT3G23190, PIF7, AT5G46730, AT1G19430,
AT2G15025, AT2G41360, HYL1, CYCD2;1, AT3G24700, AT1G77145, AT4G06674, EDA32, AT1G49590, LTL1, AT2G14860, MEE3, NIT2, AT2G19960, AT2G34150, AT4G25280, AT5G06125, AT1G53705, AT1G03440, IPT1, AT3G27040, NEK3, AT5G40040, EIF4A1, NBP35,
NLA, AT5G56810, PMH1, AT5G27603, AT1G26450, APRR2, AT2G31271, ARF4, AT5G12420, AT1G34545, AT5G57250, SUS1, AT1G04680, AT1G43575, NF-YA2, ENODL14, PHB, AT1G22570, AT1G29810, AT1G58037, AT5G50780, LCR19, AT1G64140, HB16, CYP71B13,
AT5G22390, HAC5, RR18, MES5, AT2G16670, AT4G34670, AT2G07530, CSLD2, AT4G01960, AT1G29310, KNAT2, AT1G27040, AT5G28823, SGR4, AT2G37750, AT4G30970, BAG2, HVA22J, AT1G47570, CKL2, AT3G28600, AT1G16950, EMB2761, AT5G51260, AT3G48410,
HTB4, AT1G32172, AT3G44330, AT4G22592, AT3G46270, AT5G63100, AT1G77480, AT2G25670, AT4G11810, ACR8, AT1G05740, AT2G01810, PHT1;2, AT4G14200, GAMMA-VPE, AT1G78420, AT5G57720, SPPA, AT1G44780, AT3G48420, TGA1, ECT3, AT2G03933, AT1G60120, GSL1,
AT5G11810, AT4G31695, AT2G47780, AT2G20320, AT1G68920, AT1G48220, DYL1, AT1G24530, TRM22, PUB29, AT3G02890, AT4G32340, AT1G36210, AT4G17700, WRKY53, AT2G35840, AT4G02660, AGP12, RTNLB3, HXK3, MYB70, AT2G43700, RSZ22a, AT3G17350, AT2G13450,
AT4G05540, AT4G27870, AT5G51530, AT2G01550, AT3G33058, AT1G36936, AT2G05600, CRCK1, AT1G09440, ARI8, PEP, AT3G51280, MYB72, AT5G42720, MIR158b, SERK5, WPP1, AT1G77020, AT1G61600, AT5G09460, SHS1, SHA, AT3G23270, MYB77, AT1G55615,
CPK2, MIR319a, AT2G38150, AT1G44890, AT2G46380, AT3G30390, AT3G58610, MIR166b, AT4G33070, AT1G79630, WNK2, MLH1, AT1G27070, AT3G24600, LUP1, AT3G60790, AT5G58390, AT4G25030, HAK5, AT2G24880, AT1G56020, CWINV2, PAP28, RPS6, AT5G06930,
AT1G41855, AT4G39860, AT3G43990, AT4G28290, AT5G34860, MUS81, AT5G21030, NF-YC3, AT4G14096, DREB26, AT3G11773, MIR157a, PUP18, UBC30, AT5G46770, IAGLU, ADT1, AT1G35900, VCR, AT1G06710, AT4G19510, NAKR1, AT4G39160, AT5G25530, CUL2,
AT5G49430, AT3G48230, MYB102, ATE2F2, AT2G32970, AT3G22270, AT2G10608, AT1G02460, AT1G05060, AT2G25070, AT3G26590, AT5G08750, AT5G26640, SS3, AGAL2, AT4G11340, AT1G69860, AT1G29840, AT2G29770, EMB3136, NOL, AT4G14615, ORC5, AT5G10350, UGT73B3,
AT2G30650, PRP2, AT3G56890, AT2G14190, AT5G47860, AT2G05500, AT1G15130, AT5G28670, AT3G10260, AT1G21560, AT3G19550, NGA3, FOA1, AT1G53860, AT1G15045, AT3G53690, AT3G13190, AT4G09130, AT2G43610, AT3G48770, AT2G35920, CYCA1;1, AT5G19090, AT1G08125, MSRA5,
AT1G75717, AT5G46580, AT2G41905, AT3G43740, AT1G13485, AT1G75510, AT3G29739, AT3G45840, AT4G32620, AT4G34770, AT5G28785, AT5G38550, SUC1, AT5G44150, AT3G28918, CYP705A27, AT5G24210, CB5LP, AT1G13820, AT5G01480, AT1G35710, AT4G33820, AT3G12840, AT4G29640, AT1G54980,
IRX12, AT2G25910, ORP2B, UMAMIT31, AT2G44710, AT2G15240, AT5G45210, AT4G14695, AT5G16450, ENGase85B, AT4G19720, AT5G53020, MLO12, AT5G01020, SQP2, PBP1, AT3G05525, LFR, AT2G42140, RL4, AT1G62270, AT5G47660, AT4G02450, AT1G61660, CAM9,
AT1G20875, AT4G17690, AT4G17020, AT3G28915, BPM2, AT5G49040, AT5G39090, AT1G36230, AT1G49370, AT4G23870, WRKY75, AT3G14200, NAC080, AT1G04480, NPC3, AT2G10256, AFR, AT3G58140, LEC2, SKOR, CSD2, AT2G09900, TBP1, AT2G30840, EIF4B1,
AT5G19070, AT1G46552, ALE2, CYP705A24, WRKY25, AT4G25580, AST91, AT2G15830, TBL26, WOX8, AT5G47800, AT2G34140, HDG4, AT2G06760, CYP71B30P, AT5G34864, AT4G17360, PSBW, AT5G60590, AT1G40470, AT4G07664, AT2G34300, AT3G50420, AT3G15380, STP6,
AT2G43445, EMB2795, AT1G30320, MYB78, AT5G37540, AT5G21950, AT1G49000, AT5G08440, AT3G50850, AT5G17980, TED3, AT2G41710, ROPGEF2, AT3G26770, AHP4, AT3G63460, AT4G05595, AT5G55855, AT2G03790, AT1G36490, UBP17, XTH13, AT2G18770, AT2G07210, WR3,
AT3G17800, AGL83, BIGYIN, AT4G14920, APG8A, AT2G39410, RIE1, BGLU6, YSL5, AT5G46010, AT3G08762, AT1G38185, AT4G35430, PYL7, AT4G12060, AT3G59230, AT1G07190, AT1G22980, AT3G44420, AAE17, AT1G26730, PPI2, AT5G65380, FIM1, TBL15,
AT3G21620, DGAT3, AT4G02620, AT3G02290, AT5G59480, MYB40, AT3G09162, MSRB7, WDR55, ENDO2, MUB2, UMAMIT16-psi, AT3G62560, AT5G07360, PTR1, MIF3, AT1G06700, AT4G36430, AT1G13390, AT2G10253, AT5G11820, AT3G30721, XTH21, AT4G21213, AT5G52950,
AT2G02430, AT1G48650, AT5G45310, AT2G23300, PRK6, AT3G07260, WRKY20, AR401, TOE3, AT4G21240, AT5G26200, ERO2, DXPS3, AT2G31050, AT2G11462, AT5G67490, RAD4, CYCA2;3, RIN1, WRKY4, FWA, AT1G28570, EIL3, AT1G04501, ASN3,
UTR2, AT1G54460, AT4G32700, HAP8, BES1, ACT7, AT2G41945, AT5G44910, AT5G12350, MOT1, XTH16, AT1G76580, AT1G61260, GPX2, NRPA1, AGL8, AT1G74680, AT2G07811, AT1G71200, AT5G62900, MYB46, URED, CRTISO, GDPD5, AT2G13170,
AT3G29152, FTIP1, AT2G27280, EMB2763, AT3G63230, ACR9, AGP2, PAP26, CEN2, AT2G06230, TCP16, AT5G36903, DGK5, AT2G35820, AT2G12390, AT5G16350, AT1G67720, AT2G13890, AT2G25570, AT5G67411, AT4G04460, KEG, AT1G63420, Pol{lambda}, TKI1,
CUL4, AT2G05910, AT5G64342, AT2G38840, AT1G11700, MYB0, PUM12, AT2G14370, RR20, RAP2.7, AT5G42200, AT4G28160, AT1G20800, AT3G33565, AT3G59540, IDD16, YUC7, SFP2, AT3G32917, AT5G22100, AT1G70080, DAR3, EBF1, AT2G19530, AT5G40710,
PEI1, CRK8, AT3G01660, SK13, AT3G08620, AT1G57700, SCPL45, AT5G53730, XTH28, AT1G62480, MIR169m, AT4G18810, AT3G18870, AT4G10440, AT2G16930, DPBF2, AT2G07742, AT3G47800, AT2G23700, NDB2, CSI1, AT1G16960, AT5G67430, AT1G13605, PC-MYB1,
AT5G01950, TIP, AT3G45285, AT1G28040, AT5G11340, SK4, AT2G05980, AT3G43123, AT1G64625, AT2G37030, AT1G57760, TH7, ARCK1, GTE8, MAK10, KNAT7, AT1G69170, AT2G27160, AT1G56385, AT1G75530, AT5G61997, HAI3, AT2G21810, AT1G43897, CLE11,
AT2G24700, AT4G30150, AT3G52285, AT3G20730, AT2G42835, IRX15-L, AT4G36550, GSK1, NDT1, HB33, AT5G44565, AT1G50120, AT5G22430, AT3G58770, AT2G41640, AT2G36355, AMSH1, AT1G32220, AT5G23200, AT4G26630, AT1G16870, AT1G06830, AT1G62880, AT5G47160, CVP2,
PMR5, AT3G57380, AT4G07480, AtS40-3, AGL28, AT2G38680, CYP96A4, TOP1BETA, UPL4, AT1G34480, AT1G38149, FAP1, AT5G67290, MIR822, MBD11, AT5G50136, AT3G30345, AT1G49560, ZIFL1, AT4G31060, AT2G17610, EXPB4, BBX12, AT4G01290, TRZ1,
AT2G41590, AT3G19100, AT3G14170, AT2G22030, AT2G05647, AT5G50990, AT-HF, AT1G23074, XIP1, AT4G22870, PGL5, AT5G11240, AT1G68270, AT5G36296, PIRL5, AT5G59210, AT2G07780, QWRF8, AT1G73850, AT1G55525, AT5G66180, AT4G22770, AT1G51750, AT5G47150, TGH,
PATL2, AT4G21360, MIR778, AT3G04970, AT4G22785, AT1G33440, AT2G43945, KT1, AT4G00905, AT3G17110, VSR7, AT3G53065, ATX1, LPR2, AT1G11740, LGT8, PUB23, MYB68, MRLK, AT2G36440, AT4G18030, AT4G08820, AT4G22960, AT3G51370, AT5G41540,
AT4G30180, AT4G14730, AT4G10201, AT1G31380, SQE2, AT2G04925, AT5G49110, AT4G12540, CHR34, AT3G44090, IIL1, ENODL18, AT5G33715, AT4G37530, LBD21, AT5G18950, AT5G56040, SKIP5, AT3G43358, AT5G16100, ACDO1, AT4G18375, XPO1B, AT5G26080, LCR33,
AT1G72200, TRM9, CYP88A3, AT2G13720, AT4G22790, ARFB1A, AT2G22180, SHP2, AT5G26673, AT1G32250, AT3G54570, AT3G59580, AT5G22190, AT3G45540, UTR6, IDL1, AT5G47540, FHY3, AT3G01980, GH9C2, AT1G36095, AT1G14250, EIN4, MIR413, AT1G22250,
AT1G78810, AT2G06930, GAUT11, AT3G30700, AT1G66130, AT1G80610, NRT2.4, LCR30, AT1G36620, AT4G39840, PAKRP1, AT5G48130, AT5G07330, ASY1, MES19, AT4G30500, AT5G19700, OFP14, VPS20.2, AT1G56310, AT5G52710, AT5G50420, AT5G25310, AT5G05140, AT4G04680,
AT2G36854, RABA5d, ABCG43, AT3G17290, NRT1.9, CYCT1;2, AT3G43270, MYB119, PP2-A11, AT3G43575, NRT1:2, TPS11, scpl28, TH1, ZIGA4, ATL3, AT4G29020, AT1G16550, AT1G68810, AT5G56200, MT1A, AT2G32320, GDU4, PAPS2, AT5G22791,
MBP2, AT5G59020, NAC044, AT1G04425, AT5G01320, AT5G10650, AT1G59453, SPL12, IQD23, AT4G10895, MIR159b, AT2G30115, AT2G22210, AT1G61840, PCK1, SYTD, AT1G68430, ALN, AT4G19970, AT3G27150, AT4G02540, AT3G30580, AT2G16450, AT5G10946, BMY3,
AT3G32130, SON1, AT2G13990, AT4G36840, AT5G02385, AT4G35750, AT4G40050, AT1G21960, MAF5, AT2G28390, SPH1, EMB2769, PAO5, YSL8, PEX11E, CCP2, U1A, P5CS1, AT1G75490, AT1G31760, AT2G44770, AT1G77290, CLE4, ADS1, AT1G23037,
LD, MIR825, AT1G12930, AT2G18420, AT3G58730, AT4G33160, AT5G53486, AT1G78930, AT2G22160, JLO, AT5G02890, AT5G55430, AT1G20823, AT4G00200, AT2G19660, AT4G06556, BON2, ADF5, AT2G04680, AT5G44572, AT5G61390, MPK10, AT4G07725, CYP87A2, ACS8,
MYB3R-5, CSR1, AT5G44550, MIR405d, AT2G30090, AILP1, AT3G07380, AT3G27210, ARGAH1, AT3G21460, AT1G35450, AT2G26690, AT5G28642, MYB26, EC1.1, AT4G14480, AT2G35120, AT3G22240, AT3G58877, ECT8, AT3G08600, SWEET14, RRF, AT5G12970, AT1G24640,
AT3G52748, TPR7, AT5G39410, AT3G16020, AT3G50200, SRT1, AT2G14830, AT2G26267, BTI2, AT1G64385, NIK2, AT3G15357, AT3G44610, TGG1, CW14, AT1G26798, AT5G28950, SAB, AT2G32580, AT5G57010, GAMT2, AT3G17740, AT1G04150, AT5G55840, NF-YB7,
ARP2, AT1G17285, AT3G26390, VAB3, AT3G61610, AT1G51745, AT1G67623, AT3G11380, AT4G35940, AT3G27450, LAS, CYP51G1, AT2G23440, KCS18, AT1G40078, AT3G60670, AT1G67328, GATA3, AT5G37240, PCN, AT5G47950, LSD1, AT1G10747, AT1G12000, AT1G02810,
KIN11, AT1G70480, AT1G75394, AT3G60510, AT1G67160, AT2G41770, GLYR1, AT4G34600, AT3G62110, AT2G18180, AT4G14980, RPP4, AT2G10020, AT2G45590, AT4G06557, MYB41, AT3G56720, SUVH4, AT4G38200, MIR161, DME, YUC4, EDA3, AT2G33845, UBC36,
HCT, VAMP728, AT1G52950, PIN8, TAF2, AT1G11380, AT2G44430, AT1G06810, AT3G55080, AT1G73400, AT1G26930, ACO1, FP3, NIK1, AT5G16680, AT1G58090, UGE3, AT5G64780, AT4G19740, DAG1, AT3G28956, AT1G42350, AT3G55430, AT2G42040, ARP4A,
AT1G76770, AT5G42146, AT5G03890, DDI1, AT3G62200, ABCB4, AT3G12760, AT1G76600, XCP2, AT3G04410, AT3G13525, AT2G30760, AT5G46645, TGA10, Cpn60beta2, AT3G63240, RIP3, AT2G41980, AT4G07031, AT3G41761, AT5G37360, HUA2, AT2G26695, G-TMT, AT2G33550,
AT2G18162, AT5G66820, ACI1, IMPA-6, AT5G60710, AT2G31670, AT2G39960, AT2G41250, AT5G40630, AT1G76110, AT2G30450, BGLU2, AT3G46720, AT5G37730, RGTB2, NSF, AT1G36933, AT5G01890, XIG, AT2G18140, MLO8, Hop1, RIP2, TPS04, AT2G27090,
AT5G46660, NAP57, AT1G23910, AT3G27680, GNC, AT5G50361, AT3G28540, AT4G04953, AT1G19420, AT1G04300, AT5G43210, AT1G59885, AT4G14743, EXL7, AT5G52530, AT1G02380, CHX18, AT4G33150, AT3G61020, CYP97B3, AT4G23432, AT5G54520, AT2G43340, AT2G16895, MYR1,
AT3G49060, AT3G30145, WRKY17, AT1G62863, ATOZI1, ROC7, AT4G39230, AT1G43980, AT1G55340, AT1G06250, AGD9, AT5G28664, SDR1, AT1G72690, AT3G59660, FAR5, AT3G25495, AT3G28370, EEL, AT5G41401, AT1G64920, AT5G03900, AT1G76892, AT4G23380, AT2G27610,
AT3G59710, AT1G68907, AT3G25720, PUR2, AT1G52825, AT2G30362, AT4G19112, AT5G42210, FRUCT5, AT2G16750, RRC1, XTH14, AT1G42490, CSLE1, HEMA3, AT3G03550, AT1G35146, AT5G18400, AT4G13455, AT3G53320, SNAP30, AT2G06912, AT5G05790, RPN1A, SDG29,
AT1G28375, AT2G36350, AT4G35530, AT4G05170, AT3G27325, AT1G63300, SGR9, AT1G70390, AT5G38000, ATMS1, AT1G55050, CYP707A3, RPB5E, TBL21, UBP20, AT4G11540, AT1G24320, LPR1, AT3G52470, AT3G22160, MMT, AT5G39970, NGA1, AT1G71870, AT5G25920,
BT1, AT3G59430, BRXL1, PARP1, AT5G60470, AT1G45120, BBX8, AT1G58248, AT4G33080, AT2G15250, NCBP, AT1G55380, NUDT18, FANCM, AT1G35480, AT4G11910, AT3G44370, AT2G12630, AT3G16840, AT5G29560, MSBP1, AT2G06822, AT4G22430, AT3G58920, INT4,
AT3G19540, AT1G61255, UMAMIT28, MYBL2, AT2G35170, ML2, XIF, MAN7, AT1G60480, AMY3, AT5G37090, AT3G25990, RABA2D, AT5G05840, VAMP711, AT3G49820, AT5G38310, NLM1, AT4G11410, CPL3, AT4G33590, AT1G69825, AT1G20530, PDLP8, AT3G51710,
AT4G01490, AT5G33280, C4H, AT1G34680, AT4G12100, AT5G06490, AT1G14460, AT1G78890, NPY3, BGLU7, AT1G72120, RGXT3, AT3G46810, AT5G23390, AT2G17880, AT1G44160, ARF1, AT2G34950, SPL, AT4G23390, AT3G44760, PIN6, MAKR6, EDA36, AT1G67540,
ISU1, MIR447a, AT1G49610, AT1G59790, AT1G36990, AT5G45095, ATK1, AT1G72810, AT1G09880, HSBP, AT4G10655, AT5G60978, CYP71B32, ACBP3, AT1G22910, AT3G62260, AT3G10880, AT5G08540, NAC103, AT2G36950, AT3G44245, ZFP3, TRFL10, AT4G08136, AT1G77060,
AT5G15120, AT1G04720, AT5G18310, ATLP-1, TIC110, AT1G19860, AT3G53235, FAO3, AT3G28010, AT5G47180, CHR4, RAX2, AT4G02310, ALDH2B4, AT3G10990, PUP3, AT5G24600, AT5G61140, AT4G38890, AS2, IDH-IV, AT1G26762, THY-1, AT2G21045, PYD2,
AT4G16235, RABA1i, AT1G65810, AT1G72220, AT5G28700, AT1G17780, GulLO4, AT4G16451, GolS4, HLL, PR-1-LIKE, AT4G25835, AT5G07800, AT4G31450, AT3G14860, AT3G06125, UMAMIT26, KCS1, AT3G02640, AT2G10265, AT5G61470, AT1G14340, AT3G45851, AT4G03376, AT5G65240,
RBP47B, AT2G31800, ArRABA1h, AT5G38155, AT1G12938, EXO70A1, IQD14, AT2G46100, AT4G03635, AT4G25980, AT1G22100, AT5G06750, MEKK1, AT3G45446, AT3G16780, AT5G28515, AT5G15610, GAPA, AT5G33258, BAG1, AT4G13210, AT5G43066, AT1G43820, AT5G56260, WRKY64,
ABCG6, CLE14, NUB1, AT5G15070, AGL39, AT5G11780, AT4G03923, AT4G17660, AT4G36440, PREP2, AT1G54320, MNS2, NRAMP2, AT5G51160, PFD5, AT5G02330, AT5G03310, RIP5, WOL, MIR169k, AT1G29660, AT2G28600, NIMIN1, AT5G18850, SAP130a,
FRO1, AT3G47630, BI1, NRPB3, AT3G04545, AT5G48020, PTF1, AT1G77680, CRLK2, AT3G03330, AT3G55420, ATL63, FIO1, AT5G42645, AT5G34880, AT2G44255, AT3G26820, AT5G01260, FHL, AT3G62960, AT4G16935, AT1G18265, AT3G07180, BHLH32, GGT1,
AT1G28510, ICU2, MAB1, AT3G15604, AT5G23970, OBF5, FOP1, WIP4, AT5G09720, SMO2-1, AT5G43570, AT3G13590, AT1G73890, LECRKA4.2, AT5G07940, AT5G55950, EDA21, AT3G57785, ERF73, AT3G61280, AT1G10120, AT4G23040, AT3G15090, AT2G15150, AT4G06700,
AT1G42888, AT4G37295, AT3G44274, TRN2, PHT1;1, AT4G13790, GCP4, BRI1, AT5G65660, AT4G09890, AT2G29970, MBF1C, AT1G53350, AT1G16770, AT4G09300, AT3G25090, AT2G15128, AT5G22270, AT3G10845, AT4G11440, LACS9, GLTP2, AT3G21480, AT4G30350, AT2G17140,
AT2G39851, PIP2;5, AT1G26710, AT5G53451, NRAMP1, AT3G24740, HMA2, AT1G55660, AT5G48730, AT1G50970, AT1G74940, AT1G33340, ATP-PRT2, AT2G44670, ARR4, SUMO1, AT4G28780, AT3G51340, AT2G16595, AT3G15740, RLP18, ROPGEF14, AT5G34862, AT5G19480, AT2G24735,
AT5G63350, AT4G15640, AT3G48060, INT1, AT5G19473, AT4G08310, ATATH8, PHT4;2, AT1G50570, BLI, AT4G12790, FAC1, BAK1, AT4G00530, AHL18, AT5G17600, AT3G05500, AT4G06512, AT1G19500, SWEET11, AT1G14640, AT1G21326, AGL46, AT1G18720, NRS/ER,
AT2G45750, AT4G36010, AT5G66817, AT4G36230, AT2G02370, FUT2, AT5G48350, FBH2, AT1G72430, HLS1, SLP2, AT3G10015, AT2G37290, RHD6, IQD1, ASG2, AGL12, AT4G03565, AT1G67150, AT4G39380, AT5G17270, AT5G19440, NRPB9A, AGL48, CRK16,
AT1G68970, AT5G19875, AT2G28605, AT2G38950, AT3G28925, AT1G69350, AT3G51620, MUB4, AT5G24580, GLR2.4, PIT1, AT5G58480, AT3G09032, AT1G43330, AT4G37690, AT4G39750, AT5G63170, AT5G22545, AT1G66940, AT2G38610, AT3G13010, AT1G75810, AT1G49200, AT5G07170, AT1G17500,
AT1G18440, CLE5, BSK2, AT4G06641, AT3G32360, AT1G13370, AT5G35926, DEK1, AT4G24050, AT1G11230, AT2G44600, LCR5, RIP1, AT2G40081, GUT15, AT2G35738, AT1G64310, AT3G32036, AT3G04600, AT2G48160, AT5G28890, KAS III, AT4G14530, AT4G15260, AT3G25719,
AT2G11600, APC8, KNAT4, AT4G23540, PMEPCRA, AT4G04390, AT5G49800, AT5G56061, AT4G06525, AT3G57020, MEF14, AT5G55750, AT4G10320, AT3G31960, ZIF1, AT1G34160, ATCS, IDL4, AT4G19829, RGL2, AT1G04330, VND1, AT5G35601, AT1G23149, AT1G57530,
AT4G36790, AT1G65270, ATRER1C1, FLS1, AT4G08650, AT1G64572, AT5G57750, PAP2, UMAMIT23, AT3G07500, AT1G23205, MEE23, HISN6B, REN1, AT2G43800, SPPL2, JMJ14, GGR, AT5G45240, AT3G43425, AT5G65220, AT1G15430, AT2G41080, AT2G36970, AT5G34832,
AT1G06100, AT5G55290, AT3G13900, AT2G15010, AT2G28790, AT3G43521, ATARD2, NAC007, CLE41, CDF3, SRS5, AT5G06350, AT1G17350, DUR3, AT3G52260, ZPR4, MEE15, AT5G27690, AT5G10890, AT4G04650, LDOX, HVA22A, AT2G10537, AT5G41130, AT3G48510,
AT3G45630, KAC2, AT4G09875, ALPHA-SNAP2, SHV3, AT1G80690, NAC014, AT5G30390, AT1G68400, AT3G13275, AT2G03200, AT4G34080, BIP2, AT1G02630, AT5G44350, AT1G43310, ML5, RPL, AT4G08395, mtHsc70-1, AT1G80870, AT2G27520, SNX1, AT3G30847, CPK16,
ALG10, AT1G35115, AT1G29290, PYK10, AT5G01881, AT1G50140, AT5G42190, GSTU25, AT4G19180, B73, AT4G16470, AT3G29431, AT5G28690, MEA, AT5G40250, AT2G37050, ECIP1, AT3G44160, AT1G45150, ST2B, AT1G06450, AT4G21363, NAC061, AT4G10480, IP5PII,
AT4G08830, BIK1, DFC, AT4G01455, AT1G65570, AT5G48490, scpl20, AT1G69580, AT2G12462, AT4G19780, AT5G56920, AT5G17460, MYB43, AT1G41755, AT3G48980, AT4G32440, AT3G58660, AT5G63640, AT2G14600, IQD24, emb2458, LBD38, NRPB2, AT4G18000, AT3G17270,
PG1, AT4G04670, AT1G44760, AT1G27210, SIR, CAM4, AT2G21860, AT4G14900, PDF1.4, MIR156g, AT5G12460, CIPK17, AT3G32389, EMB3006, CYP84A4, AT4G05310, AT3G50560, GTE6, SAY1, AT2G41020, AT2G25120, AT3G46300, SEC1A, UBC14, AT1G42480,
AT3G47030, AT5G40640, SPL4, LUG, AT4G08033, CTEXP, AT2G07070, LCR8, BGAL2, AT3G04300, ATMIN7, CNBT1, RABA1b, AT5G30428, AT5G58370, AT3G45530, ADR1-L2, MIR865, AT5G23240, BRX-LIKE3, AT3G14740, LRP1, AT4G30790, RR22, AT1G29080,
XBAT35, AT1G80000, AT1G07473, AT1G17830, AT3G19035, SARK, IMB1, AT5G47930, emb1997, AT4G34975, AT2G05030, ANK, AT3G05725, AT1G71110, HAM1, YAK1, SHP1, AFP1, PLR1, AUX1, AT2G32280, AT2G34510, AT1G29640, A/N-InvC, AT5G49690,
AT5G12050, AT2G47010, PR5K, XLG1, AT4G08945, TLP10, AT5G51930, AT5G54400, AT5G14880, MPK1, 4CL8, AT1G53120, AT1G75000, APL4, RTFL2, IAA15, AT2G19180, AT1G64290, SAMC1, PYE, iqd15, ATLIG4, AT1G52000, AT1G34320, AT3G58400,
AT5G42500, AT3G33530, AT3G12900, AT2G04036, AT1G31772, THY-2, AT1G50470, AT1G74630, SHM4, AT3G22410, AT2G28780, AT3G28580, AT5G50040, AT3G63070, BBX14, AT5G07020, AT1G54200, SPIK, AT2G19850, RGXT1, AT5G04020, AT1G70010, MIR472, AT3G24780, AT5G24165,
AT4G06547, AT2G10735, AAP1, HB1, ESL1, AT3G06778, AT1G04140, TPS9, AT1G04880, GSTU11, AT3G22540, AT2G16580, ABCG29, AGP27, AT1G28135, AT2G36200, CYP76C3, AT2G18860, AT3G07440, AT2G31625, RHS6, AT3G42320, AOX1D, AT1G13040, AT5G24760,
AT3G55550, AT1G67105, scpl35, PPX2, LIP1, RPN8A, AT4G23580, AT1G41860, AT1G12423, AT5G49665, ASP2, SCL33, AT2G13500, F8H, AT3G47200, AT3G54070, AT4G09160, SNZ, EMB3147, AT1G16220, AT4G08151, AT3G14240, AT2G19440, AT5G48110, AT2G45520,
AT1G75050, AT1G74750, AT3G10915, AT1G70505, CYCD3;3, AT1G09550, SCRL19, RIK, AT1G14970, AT5G62560, ARF18, AT4G32330, AT1G62490, AT3G12930, KUP11, WPP2, SGF29a, AT1G77885, HPR, AT5G58450, ACR11, PDE340, AIRP2, AT3G45750, AT2G27590,
AT2G05270, AT5G39250, SPX1, SYP112, AT5G40316, AT3G30520, AT4G17410, AT2G47890, NF-YB6, CSLA03, NRPB10, ChlAKR, FLA17, NSH5, AT1G64890, AT4G29950, AT1G55207, emb1067, AT1G63200, IPK1, CB5-C, AT4G25620, AT5G46670, AT2G07170, AT1G30870,
AT3G57680, AT1G66900, AT4G22310, ABCA1, AT4G17585, AT2G14535, AT4G29110, CYP71A13, TCP9, RS31, AT4G05030, CESA2, AT4G18250, ATM, AT2G28410, AT2G37600, AT3G49100, AT5G09770, WRKY55, AT3G06130, MYB52, AT2G21480, HSFC1, UNE2, LPAT5,
AT4G23364, AT5G04600, AT2G01560, TYRDC, PAL3, AT1G16040, AT5G13560, AT1G47860, AT5G18130, GA2OX6, AT3G50651, AT5G52820, AT5G28040, AT2G34530, MYB108, AT4G16610, AT3G09850, AT1G05950, NRPB8A, AT2G02730, ACD2, AT5G56520, AT3G49142, KUP5, TT12,
IQD5, AT2G37370, HEME1, AT1G80831, AT2G39590, SCL3, AT2G21680, AT3G46875, AT4G31930, CZF1, AT4G27510, ABCG34, MIR399c, AT2G37070, AT4G22850, AT1G55440, AT1G43835, AT1G43150, EYE, AT3G07270, AT1G28630, AT1G12190, DRT101, B160, AT4G16024,
AT4G13270, AT1G33330, AT4G15970, AT4G38950, PAHX, SOG1, SERK4, AT2G44940, MYB59, AT2G10990, AT5G56910, AT1G68630, Tudor2, AT3G50790, AT5G28625, LBD7, AT3G45120, AT3G49650, AT5G40300, AT5G65250, CKS, AT3G24110, AT1G63010, AT5G58830, AT5G35607,
AT1G67750, AT5G10970, SMO1-2, AT1G78200, UBP1B, AT4G03816, VIP2, NRPA2, AHL19, AT2G16380, AT3G26610, AT3G44230, ETO1, AT3G49040, CER7, AT2G14810, AT1G30550, AT5G03775, AT1G23350, AT5G25270, AT5G64220, AT5G26180, ATMDAR2, DOF2, AT1G17495,
AT5G02435, PPC1, AT2G40004, AT3G57720, AT3G30778, DES-1-LIKE, FRB1, KAN, AT2G43140, AT4G31460, IMPA-5, AT1G24060, CMT1, AT1G26190, IRX14-L, AT2G46360, AT2G09992, AT1G44120, AT1G63410, AT5G15670, AT2G41730, scpl18, AT4G08262, AT1G22870, AT4G36268,
AT3G29105, AT5G36240, GRF3, AT5G15400, AT2G02410, AT1G08220, AT1G62330, AT5G14920, NET1A, GRF2, AT4G20390, AT2G36500, PP2-A14, AT5G60610, ACS, CAM2, AT4G20730, AT5G30584, AT5G03830, AT4G26130, AT1G34405, REF6, AT5G66790, PHYE, AT2G38630,
AT1G32390, AT5G35339, AT1G67120, AT3G45080, BPS2, AT2G10614, AT5G61330, AT2G04043, AT1G67700, AT2G28310, AT2G28570, AT3G57880, AT3G45820, AUF1, AT5G55040, AT3G23680, AT4G32370, CPK21, AT5G03795, MLO10, AT5G48605, AT5G17570, QRT1, AT5G67640, AT5G14690,
AT1G68140, AT2G04115, AT3G42140, CRK3, SWI3A, AT1G27135, AT4G09360, AT1G72180, HSP18.2, AT2G20380, AT3G03773, AG, IAA9, GDU7, HMGB3, AT1G27120, AT3G04590, AT4G17998, AT4G05575, RLP24, MAP65-7, AT2G30940, AT5G45730, AT4G15590, AT3G05675,
LGO, AT2G37510, AT3G22133, AT1G49930, AT4G02425, AT5G42655, HDA15, AT2G44920, AT4G13263, scpl30, AT3G27027, ABCA3, GAUT14, FT, SUA, AT5G16120, AT5G66650, AT4G37240, NST1, AT1G04500, GMI1, CLA1, AT2G32760, CSLA01, AT4G37110,
AT3G45390, AT4G16870, AT1G63580, pde194, MEE44, SDG37, UNE7, AT5G12360, DIN2, AT5G50120, AT1G79020, AT1G48590, AT3G32930, ADT4, NAI1, AT2G25735, AT3G19300, CLL2, AT5G29015, AT5G44400, ABCG42, AT5G02960, AT5G54750, AT1G36390, AT5G05365,
AT4G36270, KEA4, AT5G23460, AT4G38480, AT1G30430, AT4G29550, AT3G01310, AT5G32037, AT1G36750, AT5G41620, AT4G01780, AT2G11220, XBAT31, NRPB6A, AT1G63855, AT3G52900, SUMO5, AT1G12380, AT2G27790, CAX4, RLP46, AT4G18690, AGL71, AT3G02910, AT1G55680,
AT5G46870, AT2G30460, TIM44-1, AT2G05750, AT4G26701, emb2731, MYB55, AT5G03390, AT3G46500, AT3G21320, GRIK1, AT3G06962, ABCB19, AT2G11820, AT3G20390, AT1G76720, AT5G36260, AT5G24060, MOS14, AT4G34750, AT3G22136, AT1G63600, AT1G44970, AT1G76140, AT3G56680,
AT1G56130, NS1, AT3G55640, AT5G09620, AT3G30885, PLT1, PRMT11, NAC062, UBC17, AT1G11220, DIR6, AT3G16580, AT5G50801, AT2G39260, AT2G44010, AT3G31425, AT4G12280, GBF2, NHL2, SLAH2, LCR84, AGL23, AT5G57400, SIP2;1, ROC3
